Disease: complement component 6 deficiency
Species: Homo sapiens
Database: Rat Genome Database disease ontology annotations
Description: A complement deficiency that is characterized by recurrent bacterial infections, has material basis in mutation in the C6 gene.
Identifier: DOID:0060299
Synonyms: C6D; C6 Deficiency; C6-RELATED DISORDERS
Parent terms: is a complement deficiency
Evidence codes: EXP inferred from experiment; IAGP association of genotype and phenotype

Genes annotated directly (1):
- C6 (complement C6): EXP from CTD; IAGP from ClinVar; IAGP from OMIM; 7 more
